GO term: tube closure
Species: Rattus norvegicus
Database: Gene Ontology annotations
Description: Creation of the central hole of a tube in an anatomical structure by sealing the edges of an epithelial fold.
Identifier: GO:0060606
Parent terms: is a tube formation
Child terms with annotated genes: neural tube closure (108); semicircular canal fusion (1); anterior neural tube closure (4)
Aspect: biological process
Evidence codes: ISO sequence orthology

Genes annotated directly (1):
- Wnt5a (Wnt family member 5A): acts upstream of or within, ISO

Further genes annotated to more specific terms (108):
Tead2, Trim71, Arhgap35, Lhx2, Ift122, Alx1, Zic5, Glmn, Enah, Fzd3, Stil, Plxnb2, Sall1, Rara, Nckap1, Kif20b, Zic2, Pax3, Pfn1, Fzd6, Mthfd1, Sall4, Nog, Tgfb2, Arid1a,
Phactr4, Dvl2, Hectd1, Deaf1, Abl2, Sfrp1, Mks1, Ift57, Opa1, Sfrp2, Ift38, Brd2, Spint2, Mthfd1l, Lias, Lmo4, Rala, Setd2, Prkacb, Tsc2, Grhl2, Ptch1, Zeb2, Wdr83, Tulp3,
Kdm2a, Gatad2a, Tgif1, Vasp, Sufu, Cdk20, Ski, Prkaca, Kat2a, Twist1, Rab23, Shroom3, Rgma, Adm, Cobl, Rock2, Rps7, Specc1l, Ift172, Grhl3, Cc2d2a, Celsr1, Cited2, Tgfb1, Mthfd1-ps1,
Prickle1, Cthrc1, Dlc1, Bbs4, Sdc4, Fgf10, Lrp6, Ptk7, Bcl10, Scrib, Kdm2b, Spint1, Pax2, Lrp2, Traf6, Tfap2a, Folr1, Cecr2, Fuz, Mthfr, St14, Apaf1, Casp3, Sema4c, Bmp4,
Tsc1, Abl1, Vangl2, Tbxt, Kdm6a, Rarg, Med12, Tmed2
